# transmembrane receptor protein serine/threonine kinase activity

Organism: Arabidopsis thaliana
Source: Gene Ontology annotations
Aspect: molecular function
Evidence codes: IBA biological aspect of ancestor; IDA direct assay; ISS sequence or structural similarity

Combining with a signal and transmitting the signal from one side of the membrane to the other to initiate a change in cell activity by catalysis of the reaction: ATP protein serine = ADP + protein serine phosphate, and ATP + protein threonine = ADP + protein threonine phosphate.

Genes annotated directly (11):
- SERK1 (somatic embryogenesis receptor-like kinase 1): enables, IDA PMID:11509554; IBA
- SERK5 (somatic embryogenesis receptor-like kinase 5): enables, IBA; ISS PMID:11706164
- PR5K (PR5-like receptor kinase): enables, ISS PMID:8637920
- RK3 (receptor kinase 3): enables, ISS PMID:11814694
- FLS2: enables, ISS PMID:10911994
- BRL2 (BRI1-like 2): enables, ISS PMID:12417696
- AT5G49760 (Leucine-rich repeat protein kinase family protein): enables, IDA PMID:32076270; IBA
- RK2 (receptor kinase 2): enables, ISS PMID:7866027
- SERK4 (somatic embryogenesis receptor-like kinase 4): enables, IBA; ISS PMID:11706164
- AT3G45410 (Concanavalin A-like lectin protein kinase family protein): enables, IDA PMID:15067507; IBA
- TMK1 (transmembrane kinase 1): enables, IDA PMID:1332795; IBA

Genes annotated directly: enables, IBA (50):
- AT3G59740 (Concanavalin A-like lectin protein kinase family protein)
- AT3G45390 (LOW protein: L-type lectin-domain receptor kinase-like protein)
- AT3G59730 (Concanavalin A-like lectin protein kinase family protein)
- AT3G45330 (Concanavalin A-like lectin protein kinase family protein)
- SERK2 (somatic embryogenesis receptor-like kinase 2)
- AT4G02420 (Concanavalin A-like lectin protein kinase family protein)
- NIK3 (NSP-interacting kinase 3)
- AT2G29220 (Concanavalin A-like lectin protein kinase family protein)
- LECRKA4.1 (lectin receptor kinase a4.1)
- AT3G53810 (Concanavalin A-like lectin protein kinase family protein)
- AT3G55550 (Concanavalin A-like lectin protein kinase family protein)
- AT2G23950 (Leucine-rich repeat protein kinase family protein)
- NIK1 (NSP-interacting kinase 1)
- AT5G59270 (Concanavalin A-like lectin protein kinase family protein)
- AT5G60320 (Concanavalin A-like lectin protein kinase family protein)
- AT5G60310 (Concanavalin A-like lectin protein kinase family protein)
- AT4G28350 (Concanavalin A-like lectin protein kinase family protein)
- AT3G59750 (Concanavalin A-like lectin protein kinase family protein)
- AT3G23750 (Leucine-rich repeat protein kinase family protein)
- AT3G45420 (Concanavalin A-like lectin protein kinase family protein)
- AT5G63710 (Leucine-rich repeat protein kinase family protein)
- RLK
- HLECRK (lectin-receptor kinase)
- AT2G43690 (Concanavalin A-like lectin protein kinase family protein)
- AT5G10290 (leucine-rich repeat transmembrane protein kinase family protein)
- AT1G70110 (Concanavalin A-like lectin protein kinase family protein)
- AT5G49770 (Leucine-rich repeat protein kinase family protein)
- AT1G70130 (Concanavalin A-like lectin protein kinase family protein)
- LecRK-I.9 (Concanavalin A-like lectin protein kinase family protein)
- AT2G01820 (Leucine-rich repeat protein kinase family protein)
- AT3G45440 (Concanavalin A-like lectin protein kinase family protein)
- AT3G45430 (Concanavalin A-like lectin protein kinase family protein)
- AT2G29250 (Concanavalin A-like lectin protein kinase family protein)
- AT3G08870 (Concanavalin A-like lectin protein kinase family protein)
- AT2G43700 (Concanavalin A-like lectin protein kinase family protein)
- AT3G46760 (Protein kinase superfamily protein)
- AT5G60270 (Concanavalin A-like lectin protein kinase family protein)
- AT4G02410 (Concanavalin A-like lectin protein kinase family protein)
- AT5G59260 (Concanavalin A-like lectin protein kinase family protein)
- BAK1 (BRI1-associated receptor kinase)
- AT5G60280 (Concanavalin A-like lectin protein kinase family protein)
- NIK2 (NSP-interacting kinase 2)
- LECRKA4.2 (lectin receptor kinase a4.1)
- AT4G29050 (Concanavalin A-like lectin protein kinase family protein)
- SARK (Leucine-rich repeat protein kinase family protein)
- AT1G24650 (Leucine-rich repeat protein kinase family protein)
- LECRKA4.3 (lectin receptor kinase a4.3)
- AT4G04960 (Concanavalin A-like lectin protein kinase family protein)
- AT1G15530 (Concanavalin A-like lectin protein kinase family protein)
- AT5G65240 (Leucine-rich repeat protein kinase family protein)

Identifier: GO:0004675
Parent terms: is a protein serine/threonine kinase activity; is a transmembrane receptor protein kinase activity
